# common

Organism: Homo sapiens
Source: Harmonizome dataset GeneRIF Biological Term Annotations
Set type: biological term
Association: gene-biological term associations from literature-supported statements describing functions of genes
Measurement: association by literature curation

Genes (2130):
OLFM2, YWHAB, RAG1, PLEKHA7, GLO1, DISC1, IKZF2, CRH, MIR125A, GORASP1, DARS2, ZBTB16, PCNT, FNTA, SF3B1, ESR2, CREB1, RETN, BACE1, BAG3, NOBOX, MAVS, SLC25A25, ABCC3, FABP2,
EWSR1, ADAM33, NRGN, EYS, IRF5, SBDS, HOXA11, CARD8, CEL, NUP133, MDM4, KCND3, SULT2A1, SRY, WT1, APOA5, ESPL1, FCER2, TOP1, EPHA1, AVPR2, GNRH1, IRF1, WNT2, SI,
CHRNA4, MUS81, SETD1B, PSMD14, RTP3, SFTPB, CASP3, DPYD, NOX1, NOS1, APOC3, CYP17A1, CPT1A, PPARGC1B, CYP2C19, ACACA, SLC46A1, FOXP1, TFAP2A, KLK2, ITGB6, NANOG, GGCT, HSD17B1, MAP4K4,
SIM1, NR0B2, MAL, GPCPD1, GNA11, ITGAD, TNFRSF11A, CNDP2, MIR708, PITX3, FGG, STAT5A, LAMC1, GHRH, GABRA3, LIPA, LIF, MAP2, SLC31A1, CLEC16A, THRB, LRRK1, ABCG8, NAT2, EPB41,
ADAM9, PLCD1, IRAK3, IRAK1, ADRB2, TRD, KCNJ5, COMT, SLCO1B1, INSIG2, SLC40A1, FGF10, GNAL, ALOX5AP, ITGAL, ARX, VIM, PCM1, CA9, RNASE3, GRK3, ANK2, FCGR3B, CD177, IREB2,
ACADM, ALOXE3, SLC26A8, ZRSR2, MIR221, ABCA13, KEAP1, CP, PGGT1B, COL6A2, DVL1, FGB, IL26, SLC15A2, CDK2AP1, ADAM17, F13A1, KLRK1, EXT2, ACAT1, LPAR2, PXN, HLTF, LAMB3, CDC42,
BAK1, ITGA4, UGT1A1, EP300, CD33, SYP, PTEN, KCNMA1, TFAM, TRAF6, PFKP, HTRA1, MAGI2, SNCAIP, EGFR, SYNGAP1, FOXC2, GHSR, RASSF3, TNFRSF1B, EZH2, MC3R, TLR10, ACVRL1, RPLP1,
MTR, NPHS2, ERBB2, BCL9, SLC6A2, NRXN1, PRSS3, SMO, NDRG1, KIR2DL2, MSR1, ENG, PPP1R14B, COMP, DRD5, TNNI1, IFNG, FFAR1, MUC5AC, IGSF6, RAB27A, MAPT, PEPD, TNNI3, CHGA,
TNFSF13B, CACNA1F, H2AX, ASS1, NMNAT1, IRS1, CBR3, CCR7, BMP4, ADIPOR1, MICB, TKTL1, LCK, SLCO1A2, HSD3B1, FLNB, XRCC1, SCNN1B, PLOD1, SIGMAR1, EDNRB, FLG, CEBPB, AGO2, MDM2,
TRIM5, TPP1, NKX2-1, PRODH, PDGFRA, MIR27A, IL6, GABRB3, KMT2A, HLA-A, CFB, CD40LG, S100A9, GNAS, TH, NFIA, ACO1, PTGS2, VHL, GNB3, HTR1B, GLS2, TMPRSS3, TNFAIP3, IL1B,
IL3, PYY, DYNLT1, ATP13A2, ARSA, RGS7, IL21, SLC28A1, BRAF, TPH2, GJB4, COL18A1, VKORC1, HNF4A, GMNN, LRP5, BARD1, PRNP, AKT1, HAVCR1, EDA, BRD2, FLT1, GHRHR, ADIPOQ,
FNBP1L, ANK3, EIF2AK3, PLA2G6, KCNE1, MET, SERPINB5, MS4A4A, ERBB4, CSF2RA, LPAR6, MUC5B, MAGEA3, BDKRB2, GGCX, PTPN2, TRPM5, WNT10B, IDO2, MEF2A, HSD3B2, RALBP1, AGXT, PIN1, IL4R,
APOA2, STAM, CTSL, KCNT1, GCKR, DPP6, TWSG1, NLRP3, MSLN, UGT1A4, THRA, RBFOX1, MIR146A, MEFV, TFRC, CDK13, NOTCH3, CASC15, CYP11B1, ACACB, TCF3, SOS1, IFNAR1, F9, BHMT,
AVPR1A, SST, LPP, ACE, CTNNBIP1, ANGPT1, MAP2K6, YAP1, CYP3A5, NEUROG3, TERC, RBM4, COL8A1, EXT1, APOE, FANCA, TTN, HOXA9, SERPINA5, RP1, FRMD4B, UGT1A9, TRPC7, MME, FUT3,
NRP1, ERCC1, FTMT, FUS, CDK5, MIR152, NFKBIA, HPS5, CTNNB1, CTNNA1, TRPM7, FAM107B, VCP, MTM1, WDR62, KLK3, ATF4, SLC25A31, NR1H4, P2RX7, GOLGA3, AGTR2, SCN3B, GSTM1, VAPB,
SLC28A2, ASPM, VCY, CYP4A11, PDGFRB, RNF11, FHIT, SOX2, TWIST1, BMP6, KATNA1, LOC643387, CBL, CALB2, GABBR1, MIR222, PHOX2B, DUX4L1, SERPINF1, LCAT, MMP14, POLR3B, PLG, PPOX, AAAS,
COL5A1, SPO11, SPTA1, PACRG, MIR183, EPHX2, ATP2B1, LAMC2, CRP, PTPRM, ATP10A, SRRD, MCPH1, BCCIP, ALDH2, LRP8, IL1R2, SLC47A1, IL6R, SDHB, MTNR1B, PDC, MLNR, NASP, DMBT1,
CPAP, NEWENTRY, RHOA, XPA, DIO2, KLF1, FAAH, CX3CR1, CD2AP, IRF6, UGT2B15, CREG1, LBX1, FKRP, ITGB2, ACVR2A, TCF4, NOTCH2, VDR, IGK, EHD3, DAG1, GPNMB, ABCB11, TCHH,
SFTPD, RING1, PEA15, PTPRS, MIR194-1, FEV, PROS1, HLA-G, CSF3R, FDPS, NKX3-1, LPA, TOB1, MYC, SUMO2, NUP153, SLC22A11, STRA13, ATXN1, PDCD4, MTRR, GDNF, VPS13A, CD40, IGFBP3,
CDC73, YWHAQ, PRKDC, FECH, SSB, IL10, IRAG1, BBS1, CYP2J2, SLC22A5, HTT, NRP2, RARA, OXTR, ERAP1, ERCC2, MIR30C1, ITGA7, LAMTOR5, BCL2, PLIN1, TERF1, PSEN1, IQSEC1, APOB,
DDAH2, PDCD6IP, ITGB1, LTF, ABCG2, LRP1, HPRT1, CHRNA5, SLURP1, RHOBTB2, PAX8, ETS1, TREX1, LHB, PYGM, FERMT1, TOP2A, ARID1A, TRAF3, ABCA4, KDR, NHS, MLC1, BCHE, OGG1,
MSH2, MS4A1, ACTB, DCN, JAK3, ADRA2C, NNAT, PLEKHG2, NLRP2, ODC1, CYP24A1, ETV1, DEFB104A, FGF9, PLAT, CDH5, TNNT2, GHR, CARTPT, WASF2, CDC7, GPX1, SOD3, RPGRIP1L, IL12RB2,
TP53BP2, WWP1, CLDN4, UMODL1, HIC1, YRDC, FLT3, CXCL8, COL1A2, TYR, GDAP1, CAPN10, DICER1, SLC30A8, VLDLR, PCDH11Y, ADAMTS13, SGK1, SLC16A1, NIPA1, MIR196A2, RNLS, DLC1, MALT1, AXIN2,
COL11A2, BDNF, MUTYH, CDH11, MUC1, REG4, THG1L, HECTD2, AURKA, SEC23B, XRCC4, NCAN, NCOA1, FABP1, CYP2A6, FOSL2, TLR3, TREM2, CASP4, NOG, SPINK9, PDE8B, GRID2, WNK1, HMMR,
CDKN2B-AS1, CDK5RAP2, TNFRSF1A, ADRB1, NCOA3, DACT1, EXOSC10, CELF6, ACTN4, BRCA2, HBA1, TNFRSF11B, IER3, HLCS, NAT1, TRIM41, RPGR, MMP17, DKK1, MCL1, SLC22A6, CGA, NR1H3, HBA2, RAB7A,
TCF7L2, RYR3, PTP4A3, CBY1, EXO1, IKZF3, CRYAB, IRS2, FXN, GATA4, HTR2C, OPA1, IL2RA, AR, VPS26A, GFAP, CD44, SPAST, BLVRA, PFN1, CAT, HLA-C, FIG4, CYP7A1, KCNQ1,
LAMA3, APOA4, PDE4D, PRPF31, MAOA, DNAH11, CYP2A13, IL18, ACVR1, HIF1A, FGA, UGT1A6, LACRT, FAM167A, UCP2, YY1, COL6A3, TAP2, CYSLTR1, FRMD7, GRIN2B, PFKFB3, SOD1, DUSP12, HSF1,
RSPH4A, TGFA, NCOR2, TRPM6, NEBL, GNG2, MFSD8, MIR137, BRD8, LTC4S, SOX9, POSTN, LRPAP1, SCN4A, CD36, FYCO1, POLG, SFTPA1, GJA1, DSG1, P2RY11, TNFSF8, BST1, JAK1, SERPINA2,
AGER, CHMP1A, RPLP2, C5, GARS1, FANCI, DPYS, GH1, WASF1, BMPR1A, ATP4A, VIPR1, GPD1L, RUNX3, BCL10, MBL2, TAP1, RYR2, PRKCA, CHMP1B, NOX4, TMEM43, TBX1, CDHR5, IGES,
ABL1, RAD51B, UGT2B17, SLC22A8, NPPB, KCNJ10, SLC13A3, TLR8, MSX1, ALAD, RAP1GAP, TNFRSF13C, KIT, AGTR1, MICA, RNF213, SLC12A3, HSPA6, MST1, MT-ND1, NPY1R, AMY2A, CCSER1, DHX58, PPP1R1B,
KRT20, PTPRT, SAT1, TLR9, MSH6, MIR17, RET, SOCS1, NRAS, VPS54, SP110, MMAB, SIRT2, SAMHD1, CHRNB2, GLB1, HOXD3, RS1, CNR2, MIR145, MAPK8, E2F1, EDN3, PHOX2A, NLRP12,
VPS4A, PIAS1, MT-CO3, SPG11, CHD1, HMOX1, FRA1E, APPL1, UCP1, DUSP4, ABCC4, SORT1, TBXT, TACSTD2, GAL, HFE, IBD5, SCN5A, MIR7-3, RHO, MYBPC3, SALL2, CEBPA, DTNBP1, BCL3,
HMGB1, ADD3, PTPRA, MPL, BRCA1, SH2B1, USH2A, CHD8, CABLES1, CYP2W1, ECM1, DCANP1, TPH1, MVK, CYP21A2, RAVER1, FOXP3, TOR1A, PHEX, TIMP1, FST, USF1, SCN3A, UBE2I, CTCF,
NOD2, DKC1, STAMBP, GIGYF2, RXRB, CSF3, PLAUR, DNMT3A, IFIH1, GAS6, CYP1A1, COL9A2, LTA, CHRNE, CDX2, ADH4, SCD, B2M, CHEK1, TP53BP1, CYP2R1, CD4, CLN3, CDKN1B, HDAC1,
DYNLT3, BAX, ATR, NAIP, APC, FABP3, ITGAV, IGFBP1, STH, KRT86, RB1, ERCC6, BMP2, PMM2, EGF, CHAT, TSC22D3, ALMS1, APAF1, WFS1, TIAM1, COL6A1, CRISP3, BGN, RUNX1,
TNFSF4, RELA, F2, CYP2C8, ATP6V1H, POR, CRX, MOCS1, CNKSR2, SNAP25, SLC4A2, HHEX, MAPK14, ZNF143, MIR106B, PRKCD, CSF1, TMPRSS2, DMPK, TGFB2, FCGR2B, RTN3, MMP12, LHX1, HNF1A,
TG, SERPINA12, SF1, UTS2, KCNE5, COL4A1, XRCC3, TMEFF2, FN1, MT-TS1, DAZ3, NUP214, CKAP5, ATG16L1, PAX3, TGOLN2, NYX, DNMT1, CXCL1, NCOA2, ATXN7, KMT2C, CHI3L1, C1R, HPN,
LPIN1, ADCYAP1R1, PROC, FNDC5, HIPK3, CYP27B1, RGS4, HBD, DAZL, HCFC1, MIR107, SCNN1A, PARK7, TGFBI, C5AR1, TNF, KITLG, AQP1, NPY, RBBP8, COPS8, ADM, LOXL2, CFI, GCH1,
TNFSF15, TMEM132D, NR2E1, DUP2Q31.1, ATP2A2, ORM1, LGI1, SCN2A, PTPRE, ABCB4, TLR1, GJB2, CDK6, PANX1, ASXL1, ORMDL3, P2RY12, POU4F3, NOS2, PSTPIP1, TXN, NFU1, GUCY2D, TNRC6A, CREM,
GDI1, RECQL, TLL1, ERAP2, RMRP, TPT1, ENPP1, ADAM10, CBX2, ISL1, CD34, RAF1, LRRC32, SUMO4, AHSG, CLCN3, OTC, APOBEC3D, BIRC5, FGFR1, MIR20A, F8, PTPN11, CD14, PGR,
CAV1, LMNA, LTO1, ATIC, F7, PKLR, BLK, RASGRF1, EPHX1, CCND1, SALL4, LAIR1, ING1, TRIM21, RFX1, MYH3, ITGA1, ID3, SLC11A1, PHKA2, GNPTAB, PLAG1, PTGER3, UCP3, PBX1,
SCN10A, NR4A3, IGL, MIR126, FCN1, PRDM2, CRB2, APOA1, LTA4H, HNRNPA1, EIF5A2, CENPF, SDHA, ZMYND10, BCL11B, PTPRD, CLN5, FKBP5, WNT1, CHRNB4, DBH, WWOX, OPA3, GABRA6, GGN,
SACS, COL2A1, TPM3, MIF, SLC17A7, SHANK3, KLF6, BLM, ICA1, OPTN, CLDN1, RRH, ARID1B, LRP6, ALOX12B, SERPINA1, GLCCI1, RASSF1, PLAU, SLC2A10, REC8, FANCD2, CPT2, ATXN3, IDH1,
CD83, GSK3B, CCL2, CYBA, MAPK3, PRDM9, ETV4, CFH, CTNS, PRKN, ARF6, MYH9, TF, ZNF365, CYP19A1, TMEM98, VEGFA, FKBP1A, SLC6A8, SERPINE1, MAPK1, MIR124-1, BMI1, NPFFR2, EPX,
ABO, SHBG, EPHB6, KRT18, GABRA2, KIR2DL3, MIR433, SCG5, PAX9, KLLN, CSAG2, GCLM, BTK, IL1A, UBASH3A, ABCC8, CSPP1, F12, HSPA1B, GATA2, NUP98, CASQ2, TMIE, ASAP1, KIF2C,
RIGI, SFRP1, IL7, NEUROD1, PABPN1, TMC1, HAND1, OPRD1, MIR125B1, IL12RB1, ZBTB33, ACADSB, STAR, HACE1, RAD50, MIR1231, MYOT, KIR3DL1, DVL2, WWC1, MYO16, MASP2, ICOS, HPS3, FLI1,
SPP1, CAVIN3, SCNN1G, CCL26, CFTR, MYOC, MSTN, ZNF804A, ELN, PKD2, WIF1, ATXN2, PTPRF, MSMO1, SOD2, SLC2A1, POMC, IL5, ARG1, VPS29, CACNA1D, SCN1B, TSC1, HPS6, MOG,
HPSE, SMARCA2, MFN2, LRRK2, DNASE1, CASP8AP2, GSTP1, PAFAH1B1, FOXO1, STMN1, GCK, NLGN3, IKBKB, CEBPD, ADA, GDF15, MAP1LC3A, NPM1, HNF1B, VRK2, ITGA2B, BMP7, GNAQ, ADIPOR2, MAP2K4,
HAVCR2, VEGFC, SREBF2, MMP3, AP2M1, FUT1, LGI2, CD59, ADRA2A, LRP4, ACP5, FZD4, SEPTIN9, LMO1, C3, STAT3, CXCL2, NR1H2, RYR1, ANXA5, MYB, SLC17A1, DNM2, ADORA2A, FASLG,
FUT2, CHGB, NDP, TTR, MED12, SMAD4, TEP1, HOXB9, H19, HTRA2, ITGA11, WASF3, TP73, LRRC7, FGF23, CHRM1, CREBBP, CD3G, IAPP, ADD1, GORASP2, HMBS, INSIG1, NPHP4, SMN1,
DPYSL2, GPBAR1, EN1, FIS1, TCN2, EDN1, ABCG5, CALHM1, STAU1, EIF4G1, STEAP4, FPR1, MAP2K7, PTBP3, ITGAM, ADK, IL6ST, SUZ12, RORA, CR2, COL4A5, KIF5B, CACNA1A, IL12B, MIR150,
SLC5A2, NEIL1, KL, IRF3, CALY, ANGPT2, FTL, TSPO, NPBWR1, PTH, ROS1, NUDT1, TSC2, TACR3, PTCH1, ADH1A, SIRT1, IGF2, LHCGR, PTGER2, GRIN2A, ZFPM2, SMAD7, NAMPT, EPHA2,
CIC, KAT6B, IL1R1, ELANE, NUP107, CLASP1, ANLN, APOBEC3G, CRTAM, IGF1R, PDE6H, DAZ4, NRXN3, PCSK1, RHCE, TMEM102, TLR7, HDAC2, GP6, NELFB, VPREB1, HGS, ALK, DYNC2H1, IL32,
STAG3, KIF21A, MMACHC, SLCO2B1, KCNJ2, FH, APOBEC3B, CDH13, MIR7-1, PRKCB, FADD, VIPR2, F10, IFT74, KCNJ11, OXT, VEGFD, FLT4, SLC15A1, SPHK1, FKTN, IL2RG, ATXN10, ATP7B, MC4R,
ZNF350, TBP, STIL, GATA6, SUMO1, GPX4, MYP1, ANXA1, PIGA, GALC, DGKK, SLC28A3, BCO1, GRIK4, FANCF, PRKD2, F5, GC, RPRM, HADHA, CNGB1, PPEF2, CETP, FGF20, SPRY4,
PIK3CA, NR1I3, RASGEF1B, STAT4, CD164L2, TNC, APOL1, COL11A1, GSTO1, SRSF2, CFLAR, ITGB3, MAP2K3, CITED2, PTPN22, RNASE8, SREBF1, LECT2, GREM1, NR5A1, ZNF185, CNDP1, NOTCH1, EIF3A, SCGB3A2,
IGF2BP2, HDLCQ1, CD38, CDKAL1, ETV6, IL3RA, FGGY, CUX1, JAG1, F2RL3, STK11, GUSB, GHRL, TAC1, IGHE, DIO1, HOTAIR, PKD1, GZMB, IL1RN, LCE3B, PON1, PTH1R, CTLA4, HMGCR,
STX17, GPR87, BCL6, RAP1A, MYP12, HMGA2, DRD4, MPO, TMEM18, OSTM1, FAM162A, HLA-B, DKK3, HAMP, CHD7, CXCL16, FMO3, CRYAA, MMP2, GRM6, GDF5, TARDBP, CHEK2, CASR, SLC10A2,
MT-ND3, NR2E3, ATF6, CLRN1, GAA, CNP, ALDH1A2, ISG15, SMYD3, CENPS, PRKCSH, BCKDHA, SLC23A2, LIPG, ATG5, ELAC2, KLKB1, TPM2, MTDH, SOCS3, IL4, ABCA1, IFNL2, TGFBR2, HTR6,
PROM1, IL33, PRKG1, UCHL1, EPOR, IL2, DAB1, NPC1, SFRP2, FOXE1, LPL, GSTT1, TGFB1, CFHR3, AIP, SFTPC, CDKN1A, H4C16, MYD88, FTH1, EMSY, CDKN2A, APOBEC3C, FFAR4, CIITA,
WRN, PANK2, CUBN, PRL, XAF1, CNGA3, PPP3CA, NR3C1, LARS2, DNAI1, TNFRSF13B, NR1I2, MKI67, TMLHE, BIRC3, SLC6A4, CXCR4, P2RX4, FBLN5, SELENOP, CKM, CDH3, ASPN, SH2D1A, GDF9,
STX4, CYP2B6, FKBP4, CSF2RB, KCNH2, EPB41L3, CHFR, NELL1, WNT16, GPT, EPHB2, SELE, PEX10, AICDA, CD1A, ACE2, MIR9-1, NBN, CYP2E1, CCND2, DUSP9, HTR2A, CYP2D6, C1QTNF3, CLCN5,
CRB1, PRKACA, MYP13, SFRP5, NR3C2, STAT5B, PFN3, BCOR, RHOG, PARP1, GAD1, ALDOB, FGFR2, DCTN1, PSMC3IP, WDR5, NCF1C, PCDH8, PPIA, EME1, FRA16D, IDUA, PRDM16, ADH6, JAK2,
SLC22A12, CHIT1, TSEN54, SHOX, MIR15A, SPANXB1, CCNL1, SSTR5, FOLR1, UGT1A, KLK13, SLC23A1, ROBO2, CANT1, TSHR, HLA-DQA1, VCX, RAPSN, CHMP7, C9orf72, HLA-DRB1, GRIN2D, TMEM70, UMOD, FSHR,
CAV2, IGFALS, NTNG2, AZF1, ITM2B, FGF21, SMAD6, KCNQ2, BGLAP, MC1R, CSTB, ZNF202, TPMT, FMR1, FAS, BRCC3, ANK1, MITF, ADH5, GPR26, STAG2, TLR4, SLC24A5, CRHR1, NME2,
SELP, ZBTB47, CYP1A2, IGKC, JUND, CSF2, GJA3, GAD2, MGMT, STRC, RASSF5, WRAP53, CHMP4A, KAT2B, PLS3, LCT, CTTN, KRAS, LGALS13, CR1, FOXO3, CST3, FURIN, AMHR2, LSM14A,
ADCY6, TAS2R38, BEST1, ATP1B2, CD274, SLC2A9, BCL2L11, C6, APOH, RARRES1, MMP1, C4A, CRTC3, COL1A1, CHRNA3, PNPLA3, TYMS, IL13, MYO18B, PRKCZ, ATL1, TRAF1, DLX6, ALS2, MRE11,
GATA5, IFNL3, FABP4, COLEC12, LIPH, CCL5, TPI1, EDAR, FASN, GJB6, DRD2, KLRC2, MAP2K1, NOS1AP, MYLK2, PPARD, RNASEL, BMP3, CGAS, HMGCL, ROCK2, PRLR, ATP1A2, ABCC2, MMP7,
CHST6, PMEL, CCNB1, DAPK1, TLN1, FGFR4, EPCAM, ANXA13, SERPINA6, WNT4, DDOST, VAMP2, NCSTN, CYP1B1, CDK5R1, ATRX, USP8, ESR1, HES1, RCAN1, PRKAR1A, DMD, KLK1, KDM5A, CASC2,
PINK1, SERPINA3, FLNA, SRBD1, IL15, FRZB, APP, CALM3, RBM14, NKX2-3, TXNIP, FGF2, MTNR1A, ZMAT3, CNGB3, CHMP2B, ALDH7A1, IQCB1, LNPEP, EPAS1, FTO, DSC3, KCNQ3, HSPA4, ITPR1,
TRAPPC2, GIMAP5, CDKN2B, PRKAB1, LGALS7, MAP3K5, PMP22, IGHA1, CBFA2T3, ERG, DGAT2, MIRLET7C, PDZK1IP1, DNMT3B, G6PD, VDAC1, PPARG, CYP11A1, SMPD1, FOXL2, PON2, MIR155HG, ZNF230, IDE, GPHN,
CLDN14, BRMS1, SERPING1, NPY2R, LIN28B, ERN1, WLS, MAP2K2, SMARCA4, SEMA3F, CNTNAP2, NR4A2, OPRM1, MMP9, CTSK, CTH, HSPD1, PER1, SP1, LIN28A, RECQL5, AHSP, AGT, KCNMB1, RBP4,
AHI1, CYP4F2, NFKB1, LGALS3, KIFAP3, TPPP, GNRHR, BUB1, FCGR3A, EGR2, HADHB, EPO, SLC26A4, ZIC2, RBM28, FCGR2A, VAV3, UGT2B7, FCER1A, IGF1, CBS, MIR127, BSND, SGCG, SQSTM1,
GNRH2, LEP, MT-ND5, TP53, EPHB3, CXCL10, PANX3, CCR2, RNF114, NAB2, TACR1, LCE3C, SLC25A13, IL17A, P2RX2, PTPRC, CNBP, TEK, CTNNA2, HPGDS, ZNF674, TLR5, HOXA1, POLH, TGFBR1,
CLCN1, HGF, BHMT2, CD9, SDHC, TERF2, VWF, LUC7L3, PALB2, NKX2-6, ACP1, CD24, SKI, NPC1L1, C4B, BUB1B, FERMT2, PTGS1, CDH1, NRG1, HMGA1, TNFSF13, OLR1, CCL7, HEY2,
HLA-DPB1, TRPM1, MTHFR, CNR1, PLEKHG4, TLR6, GABRG2, CD46, HBB, H6PD, GSTT2, NOTCH4, S100P, PEX1, E2F4, TBC1D4, NHEJ1, HESX1, UBQLN2, TP63, PAH, SMAP2, CD27, HTR3B, NOS3,
SETBP1, NKX2-5, THAP11, CD1B, APOC2, CORIN, SNORD115-1, ENPEP, THOC1, APLN, IKZF1, RPLP0, CYP2C9, TNIP1, PRKG2, INS, HTR1A, SLC4A10, ANKRD1, SOCS7, DCLRE1B, MIRLET7A3, CFHR1, GBA1, PDK2,
BIN1, TONSL, ICAM1, ADCY5, INSL3, ATXN7L3, XCR1, CDKN1C, MAP3K7, SRD5A2, GPR3, CLOCK, ATF5, PCSK9, SCN1A, TET2, LIFR, MS4A6E, MIR34A, FCGRT, TBK1, IDH2, MTOR, IGH, GGT1,
HLA-DRB3, COL4A3, HSD11B1, CCR5, PTPN1, RELN, SON, SHH, IKBKE, IKBKG, GSX1, CYP11B2, MECP2, SNCA, AMELY, ALOX5, SPDEF, CARD11, DBF4, VPS35, FCN3, EED, ERN2, VAMP3, RAD51,
NAPEPLD, FGFR3, ANGPTL4, BCR, HRAS, CTF1, CYP3A4, ATP1A3, MOCS2, DYSF, HP, ADGRG1, CUL5, SLC6A3, ASMT, POU2AF1, ATM, MBNL1, G6PC2, GRN, IFNAR2, LDLR, IFNL1, DDC, SPTLC2,
PRF1, IL2RB, CYP4V2, FRK, MASP1, IRGM, SLC10A1, RSF1, GNE, HSPB1, TNFRSF8, PCNA, DNAJB1, SPTLC1, ADH1B, DNMT3L, CPT1B, LIPC, COX7A1, CYBB, DLX5, ITGA2, FBP1, MLH1, OAZ3,
MSMB, CXCR5, ASPH, GALT, EIF4A3, NGFR, DDIT3, DEXI, PAX2, PRRT2, CDK4, GTF2I, PKHD1, MIR139, B3GAT2, PSEN2, SRC, ABCB1, ABCE1, FHL2, IGFBP7, ABCC1, PSMA6, KIRREL1, PDK4,
PPIL2, MEN1, GRIN3A, INVS, PLCB2, HDAC6, TOMM40, SDC1, S100A8, CLPTM1L, ADH1C, OCRL, VAV1, SNCG, EGFL6, TWNK, HOXB13, OVOL2, CALCA, TMPRSS6, PYGL, PLA2G7, UGT2B4, BECN1, NPSR1,
HSPA1A, AGGF1, ADH7, NF1, ALDH1B1, CXCR1, PPARGC1A, ADGB, FOXP2, SLCO1B3, DVL3, DCD, NF2, MTTP, PTGFR, ACSL4, MYCN, SIAH2, H1-2, TLR2, PHLDA3, PAX5, MEIS1, ARMS2, SCARB1,
TERT, NEDD4L, DAO, USP26, CHMP3, STAT6, FAU, FBN1, NCR2, MIR7-2, ACKR3, NPPA, MERTK, CAMSAP2, PTBP1, PCDH1, DLG1, PDX1, SPOP, ABCA3, SPARC, LEPR, IL23R, TNFSF11, SIGLEC14,
SFRP4, APOD, MIR143, STOX1, PPRC1
